Organism: Homo sapiens
Source: Harmonizome dataset GO Molecular Function Annotations 2015
Set type: molecular function

Genes (7):
IL18R1, IL1R1, IL1R2, IL1RAP, IL1RAPL2, IL33R, IL36R

Gene set: interleukin-1 receptor activity
Combining with interleukin-1 to initiate a change in cell activity. Interleukin-1 is produced mainly by activated macrophages and is involved in the inflammatory response. (Gene Ontology, GO_0004908)
Link: http://amigo.geneontology.org/amigo/term/GO:0004908
